Transcription factor: CEBPE (CCAAT enhancer binding protein epsilon)
Species: Homo sapiens
Database: ChEA3 tissue library, circulatory
Content: genes co-expressed with the factor in samples of this tissue

Co-expressed genes (300):
RNASE3, SPAG6, ZSWIM2, KCNE2, CTD-2207L17.1, EFHC2, TRIM80P, OR13D1, B3GNTL1P1, RPL23AP93, RP11-115N12.1, SEC63P2, RP11-767C6.1, CTD-2552B11.3, POLR3GP2, CAGE1, CTD-2396E7.7, NCR3, MTND1P5, RP3-365I19.2, IL20, RP11-91J3.1, HMGB3P7, AC009502.1, RP11-361M10.4,
TRAV4, AC103563.2, ELL2P2, IGHV1OR15-1, RP11-294C11.4, RP11-134L4.2, RP1-96H9.5, RP11-804M7.2, IZUMO3, RPRM, RP1-90J20.10, TRAJ34, NDUFAF4P1, CTBP2P1, RP11-119J18.1, AC008984.6, IBSP, RP4-810F7.1, TOMM20P2, LL22NC03-24A12.9, AL139333.1, MTND6P11, LLPAC-136A2.1, OR6C75, RPL7P53,
MYRFL, PRELID2P1, DLGAP2, RP11-23B5.2, RP11-366I13.3, FAM170B, CTB-161J7.1, DLEU7, NHLH2, RP11-32B5.1, SPHAR, UPK3A, NF1P2, RP11-293F5.8, EIF4A3P1, RP11-290L1.7, RP11-479A21.1, RP11-506B6.5, RP11-696F10.1, TUBBP11, USP9YP34, OR7E10P, IGLV2-28, POM121L3P, LGALS13,
RPL7P51, UBE2V1P8, WI2-2334D6.1, IGHVII-74-1, TRBV20-1, PLEKHA3P1, USF1P1, SLC27A2, RAET1M, XXBAC-BPG34I8.3, BOLA3P3, AC008850.3, ATP5MGP5, CHIT1, NDUFA5P5, RP4-591B8.2, AMD1P3, AMD1P2, RPS2P1, CTD-3148I10.9, DCLK3, DNAI7, RP11-139K1.2, FXYD4, CNMD,
RP6-43L17.1, ATP2B2, PYDC1, ANKRD20A17P, TRDC, INSM1, IL26, RP11-221H10.1, RP11-848D3.4, RP11-456P18.2, FAM133A, PFN1P4, OR7E41P, CHCHD2P4, CTD-3051L14.14, TRAPPC2P2, OR7E158P, AURKC, RBMX2P3, FTLP19, CLLU1-AS1, RPS15AP6, RP11-136H13.2, RP11-794C22.2, RP4-595K12.2,
RP11-38C17.1, IGFLR1, CCNHP1, LSM3P5, OXER1, KIR3DL2, RP11-925D8.3, OCSTAMP, RPLP1P11, BAALC, PDE6G, ASTL, C11orf98P1, UBE3AP2, MUCL1, RP11-388K12.3, RP11-274M17.2, AC110620.1, ACSM5, IGHV3-35, RP4-758J24.4, DAZL, TCP10L3, KRTAP3-2, DNAJC19P9,
RP11-422P24.9, CFAP144P2, TMEM26, FAM177A1P1, ZNF101P1, CD300LB, RP1-152L7.9, AC109638.1, RP11-74C1.2, HEY1, RPS7P3, RP11-30B1.1, GUCY2D, SERP2, TM4SF19-DYNLT2B, ELOCP21, AC005363.9, RP11-267M23.7, DNAJB1, MTND5P9, CLCA3P, C3P1, RP11-440D17.6, SPINK6, RP11-561B11.1,
RP11-159H10.1, RP11-1029F8.1, HHLA2, RP11-1079J22.1, CD83, SULT1C3, UTS2, DNAJC12, CRYBB1, DLX5, CHCHD2P6, SEC63P1, RP1-13D10.3, ZNHIT1P1, RP11-496I2.4, RP11-251G23.2, CD5L, RPL29P23, GUCY1B2, GCNA, KRT18P5, AC017104.4, ATL1, RP11-353N4.5, VMO1,
SIGLEC5, HES1, DDX43, IL12A, LIPT2, RP11-175E9.2, TRAV20, ARC, RP11-136B18.1, FTOP1, RP3-486I3.4, RP11-40C6.2, RP11-757F18.3, BP-2189O9.2, RP3-369A17.2, REXO1L6P, SEPHS2P1, RBP5, CNTN6, RAB39B, HIGD1B, CD80, SNX10, KLF10, RP11-294J22.5,
UNCX, RPL12P5, BIN2P1, C15orf61, RP11-361A23.2, TNNI2, ID2, TRAV6, RP11-686D22.10, CEP19, NDUFB4P11, RP3-465N24.5, RP11-649E7.8, SPP1, AC010184.1, HSPE1P4, CD300C, TMPRSS11D, RP11-368J21.3, HSPE1P3, IRX2, AC068831.12, PCOTH, RPS18P9, ENTHD1,
RBM11P1, HSPA6, RP1-52J10.9, LCE3D, RP11-317M22.1, ACSM5P1, GPR68, RP11-689E3.2, AC011998.4, RP11-756G12.1, FTLP5, PPIAL4C, HMGB3P26, AC009238.6, CD300LF, GADD45B, IRGM, RP11-341D18.6, COL22A1, CTA-714B7.4, SIGLEC7, MTCO2P2, RP11-955H22.4, SELE, SMCP,
NFKBIA, ATP5MFP1, IFI30, KRTAP10-11, RP11-101E19.7, SDHAF3, AC007563.4, CCDC166, OFD1P10Y, HEXIM1, ISCA1P1, CAMTA1, MMP12, CHST13, TUBB3P2, FOS, TXNP3, CALHM6, APOE, MTND5P24, RGS17P1, SLC4A10, PHF24, HLA-DRB7, RPL5P28
